Organism: Rattus norvegicus
Source: Rat Genome Database disease ontology annotations
Evidence codes: ISO sequence orthology

Genes annotated directly (1):
- Abcc6 (ATP binding cassette subfamily C member 6): ISO from ClinVar PMID:10835642

Disease: angioid streaks
Small breaks in the elastin-filled tissue of the retina.
Identifier: DOID:13401
Synonyms: Angioid Streak
Parent terms: is a retinal disease
